# DG(20:4(5Z,8Z,11Z,14Z)/20:2(11Z,14Z)/0:0)

Organism: Homo sapiens
Source: Harmonizome dataset HMDB Metabolites of Enzymes
Set type: metabolite
Association: protein-metabolite associations by manual literature curation
Measurement: association by literature curation

Genes (120):
DGKQ, DGKZ, RAPGEF2, LIPF, CDS2, GAL3ST1, PLPP2, KSR2, DGKI, PLCE1, PLCG1, PGS1, PLCB4, PNLIPRP3, ARAF, PLCB2, KSR1, UNC13B, PRKCI, DGKK, DGKB, AKAP13, CEL, STAC2, SNTG1,
PRKCE, MYO9A, DGAT2L6, MOGAT2, PRKCH, PLEKHM1P1, ARHGAP29, STAC3, PNPLA4, ROCK2, CHPT1, PRKCB, PRKD3, AWAT1, RASSF5, ARHGAP45, AGK, MOGAT3, PLPP3, ARHGEF28, PRKCG, UNC13A, PNPLA2, UNC13C, VAV1,
DGKE, PRKCA, RASSF1, PNLIPRP1, PLCH2, PLCB1, PLCD3, CDIPT, PRKD1, DGAT1, GMIP, PLCH1, CDC42BPB, PLEKHM3, CHN2, ROCK1, BRAF, STAC, MYO9B, PNPLA3, DGAT2, PLCB3, PNLIP, PRKCZ, TRPC3,
SGMS1, VAV3, DGKH, LIPE, CDC42BPG, LIPG, PDZD8, PLCD1, PITPNM1, CDC42BPA, TRPC6, PLPP1, CHN1, VAV2, AWAT2, TNS2, RACGAP1, SGMS2, RASGRP3, DEF8, PLEKHM1, RASGRP4, TRPC7, DGKD, DAGLA,
DGKA, RASGRP2, CIT, PCYT1A, CDS1, PLCZ1, MOGAT1, DGKG, PNLIPRP2, PRKD2, RAF1, LIPC, PLCD4, DAGLB, PRKCD, PRKCQ, LPL, RASGRP1, ARHGEF2, PLCG2

Link: http://www.hmdb.ca/metabolites/HMDB07515
